abnormal type II pneumocyte morphology
Mus musculus, Mouse Genome Informatics, Mammalian Phenotype annotations of single-gene genotypes

any structural anomaly of the granular and roughly cuboidal cells typically found at the alveolar-septal junction that modulate the fluid surrounding the alveolar epithelium by secreting and recycling surfactants, and also contribute to tissue repair and can differentiate after injury into a type I pneumocyte; type II cells cover a much smaller surface area than type I cells (less than 5 percent), but are much more numerous and contain lamellar bodies on the apical surface where surfactant is stored

Identifier: MP:0002275
Synonyms: abnormal AT2 morphology; abnormal ATII morphology; abnormal Cuboidal type II cell morphology; abnormal granular pneumocytes morphology; abnormal Great alveolar cells morphology; abnormal Lung type 2 cells morphology
Parent terms: is a abnormal pulmonary alveolus epithelial cell morphology
Child terms with annotated genes: increased type II pneumocyte number (14); decreased type II pneumocyte number (7); abnormal alveolar lamellar body morphology (32)

Genes whose perturbation gives this phenotype (32):
- Abca12 (ATP-binding cassette, sub-family A member 12): Abca12<tm1Shzu>/Abca12<tm1Shzu> PMID:18632686
- Abca3 (ATP-binding cassette, sub-family A member 3): Abca3<tm1Nina>/Abca3<tm1Nina> PMID:17267394; Abca3<tm1Holz>/Abca3<tm1Holz> PMID:17577581
- Adgrf5 (adhesion G protein-coupled receptor F5): Adgrf5<tm1.2Bstc>/Adgrf5<tm1.2Bstc> PMID:23684610
- Cav1 (caveolin 1, caveolae protein): Cav1<tm1Kur>/Cav1<tm1Kur> PMID:11498544
- Cby1 (chibby family member 1, beta catenin antagonist): Cby1<tm1Ktkm>/Cby1<tm1Ktkm> PMID:21049041
- Ccn2 (cellular communication network factor 2): Ccn2<tm1Kml>/Ccn2<tm1Kml> PMID:18213577
- Cebpa (CCAAT/enhancer binding protein alpha): Cebpa<tm1Kgx>/Cebpa<tm1Kgx> PMID:8798745
- Cited2 (Cbp/p300-interacting transactivator, with Glu/Asp-rich carboxy-terminal domain, 2): Cited2<tm1Ycy>/Cited2<tm1Ycy> PMID:18358466
- Cyp1a2 (cytochrome P450, family 1, subfamily a, polypeptide 2): Cyp1a2<tm1Gonz>/Cyp1a2<tm1Gonz> PMID:7761462
- Egfr (epidermal growth factor receptor): Egfr<tm1Rdk>/Egfr<tm1Rdk> PMID:9205141
- Fstl1 (follistatin-like 1): Fstl1<tm1.1Ning>/Fstl1<tm1.1Ning> PMID:21482757
- Golga2 (golgin A2): Golga2<tm1(KOMP)Vlcg>/Golga2<tm1(KOMP)Vlcg> PMID:29128360
- Gyg1 (glycogenin 1): Gyg1<tm1a(KOMP)Wtsi>/Gyg1<tm1a(KOMP)Wtsi> PMID:33219378
- Hbegf (heparin-binding EGF-like growth factor): Hbegf<tm1Dcl>/Hbegf<tm1Dcl> PMID:12773386
- Hopx (HOP homeobox): Hopx<tm1.1Joe>/Hopx<tm1.1Joe> PMID:16510470
- Hps1 (HPS1, biogenesis of lysosomal organelles complex 3 subunit 1): Hps1<ep>/Hps1<ep> PMID:15743322
- Hspa5 (heat shock protein family A (Hsp70) member 5): Hspa5<tm1Aoe>/Hspa5<tm1Aoe> PMID:17464327
- Lipa (lipase A, lysosomal acid type): Lipa<tm1Hodu>/Lipa<tm1Hodu> PMID:14644759
- Lrrk2 (leucine-rich repeat kinase 2): Lrrk2<tm1.2Npa>/Lrrk2<tm1.2Npa> PMID:21828077
- Lyst (lysosomal trafficking regulator): Lyst<bg>/Lyst<bg> PMID:15743322
- Mapk6 (mitogen-activated protein kinase 6): Mapk6<tm1Melo>/Mapk6<tm1Melo> PMID:19805361
- Nabp2 (nucleic acid binding protein 2): Nabp2<tm1.2Kkha>/Nabp2<tm1.2Kkha> PMID:23408915
- Ndst1 (N-deacetylase/N-sulfotransferase (heparan glucosaminyl) 1): Ndst1<tm1Hgx>/Ndst1<tm1Hgx> PMID:10664446
- Nkx2-1 (NK2 homeobox 1): Nkx2-1<tm1Shk>/Nkx2-1<tm1Shk> PMID:10208743
- Nos3 (nitric oxide synthase 3, endothelial cell): Nos3<tm1Unc>/Nos3<tm1Unc> PMID:15016731
- Npc1 (NPC intracellular cholesterol transporter 1): Npc1<m1N>/Npc1<m1N> PMID:23843985
- Npc2 (NPC intracellular cholesterol transporter 2): Npc2<tm1Plob>/Npc2<tm1Plob> PMID:23843985
- Pthlh (parathyroid hormone-like peptide): Pthlh<tm1Hmk>/Pthlh<tm1Hmk> PMID:15162506
- Rab38 (RAB38, member RAS oncogene family): Rab38<cht>/Rab38<cht> PMID:18832574
- Rcn3 (reticulocalbin 3, EF-hand calcium binding domain): Rcn3<tm1Rzm>/Rcn3<tm1Rzm> PMID:26252542
- Sftpb (surfactant associated protein B): Sftpb<tm1Jaw>/Sftpb<tm1Jaw> PMID:7644495
- Tmem38b (transmembrane protein 38B): Tmem38b<tm1Hta>/Tmem38b<tm1Hta> PMID:19515693

Further genes annotated to more specific terms (23):
- Atg101 (autophagy related 101)
- Atp23 (ATP23 metallopeptidase and ATP synthase assembly factor homolog)
- Bmper (BMP-binding endothelial regulator)
- Cldn18 (claudin 18)
- Copa (coatomer protein complex subunit alpha)
- Emb (embigin)
- Epas1 (endothelial PAS domain protein 1)
- Errfi1 (ERBB receptor feedback inhibitor 1)
- Gli2 (GLI-Kruppel family member GLI2)
- Hoxa5 (homeobox A5)
- Hsd11b1 (hydroxysteroid 11-beta dehydrogenase 1)
- Igf1 (insulin-like growth factor 1)
- Lamp3 (lysosomal-associated membrane protein 3)
- Lhx4 (LIM homeobox protein 4)
- Lyz2 (lysozyme 2)
- Mcrip1 (MAPK regulated corepressor interacting protein 1)
- Nr3c1 (nuclear receptor subfamily 3, group C, member 1)
- Ptges3 (prostaglandin E synthase 3)
- Sftpc (surfactant associated protein C)
- Sftpd (surfactant associated protein D)
- Tcf21 (transcription factor 21)
- Tgfb3 (transforming growth factor, beta 3)
- Wfdc2 (WAP four-disulfide core domain 2)
